PD230989
Homo sapiens, Probes & Drugs

Targets (7):
- TP53 (tumor protein p53): biochemical pActivity 4.85
- RAB9A (RAB9A, member RAS oncogene family): biochemical pActivity 5.8
- KMT2A (lysine methyltransferase 2A): biochemical pActivity 5.9
- MEN1 (menin 1): biochemical pActivity 5.9
- ALDH1A1 (aldehyde dehydrogenase 1 family member A1): biochemical pActivity 4.4
- NPC1 (NPC intracellular cholesterol transporter 1): biochemical pActivity 5.5
- SMN1 (survival of motor neuron 1, telomeric): biochemical pActivity 4.95
